# Autophagy R-HSA-9612973

Organism: Homo sapiens
Source: Enrichr library Reactome 2022
Set type: genes taking part in a curated pathway
Resource: https://reactome.org/download-data

Genes (128):
AMBRA1, ARL13B, ATG10, ATG101, ATG12, ATG13, ATG14, ATG16L1, ATG3, ATG4A, ATG4B, ATG4C, ATG4D, ATG5, ATG7, ATG9A, ATG9B, ATM, BECN1, CETN1, CFTR, CHMP2A, CHMP2B, CHMP4B, CHMP4C,
CHMP6, CHMP7, CSNK2A2, CSNK2B, DYNC1H1, DYNC1I1, DYNC1I2, DYNC1LI1, DYNC1LI2, DYNLL1, DYNLL2, EEF1A1, EPAS1, FUNDC1, GABARAP, GABARAPL1, GABARAPL2, GFAP, HDAC6, HSF1, HSP90AA1, HSP90AB1, HSPA8, IFT88, LAMP2,
LAMTOR1, LAMTOR2, LAMTOR3, LAMTOR4, LAMTOR5, MAP1LC3A, MAP1LC3B, MAP1LC3C, MFN1, MFN2, MLST8, MTERF3, MTMR14, MTMR3, MTOR, MVB12A, MVB12B, NBR1, PARK7, PCNT, PEX5, PGAM5, PIK3C3, PIK3R4, PINK1,
PLIN2, PLIN3, PRKAA1, PRKAA2, PRKAB1, PRKAB2, PRKAG1, PRKAG2, PRKAG3, PRKN, RB1CC1, RHEB, RNASE1, RNF103-CHMP3, RPS27A, RPTOR, RRAGA, RRAGB, RRAGC, RRAGD, SLC38A9, SQSTM1, SRC, TOMM20, TOMM22,
TOMM40, TOMM5, TOMM6, TOMM7, TOMM70, TSC1, TSC2, TSG101, UBA52, UBAP1, UBB, UBC, UBE2N, UBE2V1, ULK1, USP30, UVRAG, VCP, VDAC1, VPS28, VPS37A, VPS37B, VPS37C, VPS37D, WDR45,
WDR45B, WIPI1, WIPI2
